# tRNA uridine(34) acetyltransferase activity

Organism: Caenorhabditis elegans
Source: Gene Ontology annotations
Aspect: molecular function
Evidence codes: IEA electronic annotation; ISS sequence or structural similarity

Catalysis of the reaction: acetyl-CoA + H2O + S-adenosyl-L-methionine + uridine(34) in tRNA = 5'-deoxyadenosine + carboxymethyluridine(34) in tRNA + CoA + 2 H+ + L-methionine.

Genes annotated directly (1):
- elpc-3 (Elongator complex protein 3): enables, IEA; ISS

Identifier: GO:0106261
Parent terms: is a acetyltransferase activity; is a catalytic activity, acting on a tRNA
